Organism: Homo sapiens
Source: miEAA, miRTarBase mature

microRNAs (1):
hsa-miR-320a-3p

microRNA set: DHRSX
